Organism: Gallus gallus
Source: Gene Ontology annotations
Aspect: biological process
Evidence codes: IEA electronic annotation; ISS sequence or structural similarity

Genes annotated directly (2):
- RAN (RAN, member RAS oncogene family): involved in, ISS; IEA
- SNUPN (snurportin 1): involved in, IEA

GO term: snRNA import into nucleus
The directed movement of snRNA, small nuclear ribonucleic acid into the nucleus.
Identifier: GO:0061015
Parent terms: is a RNA import into nucleus; is a snRNA transport
